# cellular response to insulin stimulus

Organism: Mus musculus
Source: miEAA, miRPathDB GO Biological process mature

microRNAs (5):
mmu-miR-151-3p mmu-miR-1a-3p mmu-miR-206-3p mmu-miR-378b mmu-miR-463-3p
